Organism: Homo sapiens
Source: miEAA, HMDD precursor

microRNAs (1):
hsa-mir-181c

microRNA set: Fanconi Anemia
